postpartum depression
Caenorhabditis elegans, Alliance of Genome Resources disease annotations

An endogenous depression that involves intense, sustained and sometimes disabling depression experienced by women after giving birth.

Identifier: DOID:9478
Synonyms: maternity blues; post natal depression; postnatal depression; post partum depression
Parent terms: is a melancholic depression; is a Puerperal Disorders
Evidence codes: IEA electronic annotation

Associated genes (2):
- unc-49 (Gamma-aminobutyric acid receptor subunit beta;Neur_chan_memb domain-containing protein;Neurotransmitter-gated ion-channel ligand-binding domain-containing protein;Neurotransmitter-gated ion-channel transmembrane domain-containing protein;uncharacterized protein): implicated via orthology, IEA based on Gabrd (Mmu)
- tph-1 (Biopterin-dependent aromatic amino acid hydroxylase family profile domain-containing protein): implicated via orthology, IEA based on TPH1 (Hsa)
